GO term: regulation of protein localization to chromatin
Species: Dictyostelium discoideum
Database: Gene Ontology annotations
Description: Any process that modulates the frequency, rate or extent of protein localization to chromatin.
Identifier: GO:1905634
Synonyms: regulation of protein localisation to chromatin
Parent terms: is a regulation of protein localization
Regulates: regulates protein localization to chromatin
Aspect: biological process
Evidence codes: IMP mutant phenotype

Genes annotated directly (1):
- exo1 (5'3'-exonuclease N- and I-domain-containing protein): involved in, IMP (has input UniProtKB:Q557E6; part of double-strand break repair via homologous recombination) PMID:28973445
